Organism: Mus musculus
Source: miEAA, miRTarBase mature

microRNAs (1):
mmu-miR-124-3p

microRNA set: Pdlim7
